microRNA set: AAAACGU
Species: Homo sapiens
Database: miEAA, miRBase Seed family mature

microRNAs (1):
- hsa-miR-424-3p
